Organism: Homo sapiens
Source: miEAA, miRTarBase mature

microRNAs (74):
- hsa-miR-106a-5p
- hsa-miR-106b-5p
- hsa-miR-1245a
- hsa-miR-1252-3p
- hsa-miR-1273h-3p
- hsa-miR-128-3p
- hsa-miR-17-5p
- hsa-miR-20a-5p
- hsa-miR-20b-5p
- hsa-miR-216a-3p
- hsa-miR-219a-2-3p
- hsa-miR-219b-3p
- hsa-miR-223-5p
- hsa-miR-24-3p
- hsa-miR-2467-3p
- hsa-miR-27a-3p
- hsa-miR-27b-3p
- hsa-miR-3120-3p
- hsa-miR-3136-3p
- hsa-miR-324-5p
- hsa-miR-328-3p
- hsa-miR-335-3p
- hsa-miR-335-5p
- hsa-miR-3609
- hsa-miR-3646
- hsa-miR-3678-3p
- hsa-miR-3681-3p
- hsa-miR-375-3p
- hsa-miR-3919
- hsa-miR-4284
- hsa-miR-4482-3p
- hsa-miR-4684-3p
- hsa-miR-4796-3p
- hsa-miR-4797-3p
- hsa-miR-4797-5p
- hsa-miR-510-5p
- hsa-miR-511-3p
- hsa-miR-513a-5p
- hsa-miR-519d-3p
- hsa-miR-526b-3p
- hsa-miR-545-5p
- hsa-miR-548ac
- hsa-miR-548ae-3p
- hsa-miR-548ah-3p
- hsa-miR-548ah-5p
- hsa-miR-548aj-3p
- hsa-miR-548am-3p
- hsa-miR-548aq-3p
- hsa-miR-548az-5p
- hsa-miR-548bb-3p
- hsa-miR-548d-3p
- hsa-miR-548h-3p
- hsa-miR-548j-3p
- hsa-miR-548t-5p
- hsa-miR-548x-3p
- hsa-miR-548z
- hsa-miR-5591-3p
- hsa-miR-5683
- hsa-miR-576-3p
- hsa-miR-586
- hsa-miR-633
- hsa-miR-6501-3p
- hsa-miR-6504-3p
- hsa-miR-660-5p
- hsa-miR-6773-3p
- hsa-miR-7155-3p
- hsa-miR-7159-3p
- hsa-miR-744-3p
- hsa-miR-8057
- hsa-miR-8062
- hsa-miR-8066
- hsa-miR-8068
- hsa-miR-8079
- hsa-miR-93-5p

microRNA set: UGCG
